# positive regulation of response to oxidative stress

Organism: Bos taurus
Source: Gene Ontology annotations
Aspect: biological process
Evidence codes: IEA electronic annotation

Any process that activates or increases the frequency, rate or extent of response to oxidative stress.

Genes annotated directly (1):
- SELENON (selenoprotein N): involved in, IEA

Identifier: GO:1902884
Synonyms: up regulation of response to oxidative stress; up-regulation of response to oxidative stress; upregulation of response to oxidative stress
Parent terms: is a positive regulation of response to stimulus; is a regulation of response to oxidative stress
Regulates: positively regulates response to oxidative stress
